Gene group: Caspases (CASP)
Species: Drosophila melanogaster
Database: FlyBase gene groups
Identifier: FBgg0000100
Parent terms: subgroup of Cysteine peptidases (CPEPT)

Members (7):
Damm Drice Dcp-1 Dredd Dronc Strica Decay
